Gene set: hsa-miR-496
Species: Homo sapiens
Database: Enrichr library TargetScan microRNA 2017
Set type: predicted targets of a microRNA
Resource: http://www.targetscan.org/

Genes (1812):
MRE11 ZNF160 MYH15 ZNF708 LIFR PRDM7 PBXIP1 NAA50 WDR76 UBE3A MYO10 TMX3 ACTL6A MRFAP1L1 ZNF776 CEP120 HTR2C TMEM236 TMEM47 SPOUT1 CCL4L2 WWP2 HOXA1 COL1A2 GRM5
NAA38 CCDC77 COL8A1 STAM2 SSR3 ST8SIA4 NCAM2 NEMP2 PTPRT SHC3 MAP7D2 DAZ2 RNF103-CHMP3 MRPL17 BEND4 PAPSS2 BOD1L1 FRA10AC1 CERS3 KRAS HIVEP2 KCMF1 TMEM202 SLC38A1 EIF2A
ERBB4 TMEM170B S100A7A PGAP1 HNRNPA2B1 JKAMP YAF2 SNX1 MED13 ARL2BP FBXO22 PABIR1 NXPH2 SEPHS1 RLIM NR2F2 KRTAP7-1 SLCO4C1 IBA57 DCLK1 ENDOD1 SIMC1 NEDD4 VIRMA ZNF285
GCG SH3TC2 TLN2 TCF4 EPB41L1 SRGAP3 SERTAD2 WASHC4 SNTB2 LEFTY2 TPM1 LINC02872 DCX ENPEP FAM216B TLR8 SLC35A3 SYNM DLGAP2 FSTL5 METTL15 RAG2 CCDC88A ARHGAP5 CDS2
TMEM86A XCL2 ANO6 PIP5K1A ERC2 AFG2A SESTD1 SLC16A7 CSRNP3 SLC19A2 IL6R BCAR3 NLN KMT2A LIMS1 ARL10 RSL24D1 LYPLA1 TENM1 RPE G6PC1 PCSK6 TFEC SCML4 ORAI1
PRKD1 SLC1A1 MAIP1 PHLPP1 EIF5 ST18 FARP1 CDC42EP2 OC90 CD46 TCERG1 RNF214 CDIPT BOLL MLLT6 SMAP2 EML4 KMT2D RELL1 GASK1B SLC9A6 CDH2 TRAF7 TAF1B CLDN8
EPHA7 CCL4 PECAM1 DOCK9 KCTD12 TRMT6 VSIG1 EML1 C3orf62 CLCN4 CD86 SETDB2 NIBAN1 FOXI2 ARF4 CPM CORIN TOX4 LUZP1 PDGFD SPRING1 ZNF770 WNT5A ZNF491 PLSCR1
SLC7A8 YES1 PRRT1 TMEM245 APLN CMTM7 AKT3 DSC2 RNF13 FZD4 NF1 MARCHF3 ADAM30 SPEF2 ABCE1 NEDD4L PROM1 BEX4 OPHN1 TRIQK CCL4L1 PALS1 DYRK2 GPR6 ICA1L
MAEA C11orf87 SLC22A13 PDE7A MTUS1 IREB2 SLC30A8 TTPAL SLC35E2B HSPA13 ITPRID1 HHIPL1 ZNF566 SGCD ASXL1 NFYA FADS1 TIGD6 VRK1 FAM3C PHF8 EPHX3 MAP1B ADHFE1 RNF187
MEGF9 ZNF251 ELOVL7 MSL3 HECW1 BNC2 WDR33 RAPGEF3 DMXL1 TMPRSS13 STIM1 CPLX4 SLC28A1 PLEKHM1 IRF4 NLGN1 LEMD2 CACNA1C CLDN18 CD5L DAPP1 SEMA4D KICS2 IL1RAP DPM1
DTWD2 PUM2 ATP8B4 ASCC1 MASP1 ZNF280C GRAMD2B ADARB1 SGK3 GAS2L3 KRT20 PAFAH2 IL17RD INTS1 CEP162 AKIRIN1 LYPLAL1 KPNA4 DNM1 GRHL3 BET1L DYRK1A KCNJ10 BIK C1orf21
HYCC1 BMP3 XKRYP7 SLC35B4 KRTAP2-2 PLA2G4A KITLG KLF3 TBC1D5 GSTM4 KHNYN JDP2 IGDCC3 NAP1L1 RBMS3 SMC1B PRR27 AFF4 CD274 DIP2B PTPRG LONRF2 BRINP1 SLC22A3 SLC24A2
ZNF362 RPS23 ZBED4 ADAMTS6 SLC46A1 CRX YOD1 PDK4 ZDHHC15 TCP10L PLXNA4 PIK3R1 CFLAR ATP13A4 SCRN1 GOLPH3L TPST2 NR5A2 ATRN PLEKHA5 RNF125 XDH HNRNPDL RNF141 TRPM7
LRP12 RIPK1 SEMA3E VAMP4 LRRFIP2 DFFB SAMTOR ATXN7 TMEM33 SYN3 HSPB7 GREM1 ELK4 KRTAP4-2 HCN1 RAB18 TMEM144 SNX6 BKGD PDHA1 SV2B SAMD5 LRATD2 OR9Q1 ICOS
DKK2 ADGRF2P H2AZ2 AGPAT4 GPER1 TBC1D12 SLC25A43 CCNT2 WNK1 LRRC8C QTMAN FGD4 YIPF6 CNOT2 DZIP1 SLC44A1 MGAM ATP5MC3 RAB22A RBBP4 TLCD4 PRDM4 GPR180 AAK1 TAF4
PPHLN1 IFI44L LPAR1 GRIN2A COL9A1 CSF2RB THOC7 UBE2QL1 PLS1 RORA RANBP9 MEP1A NDUFB4 FHIP2A GNAI1 STK38L SRP72 CEP350 CRISPLD1 VPS4B MYH13 PSD3 DCUN1D4 PRPF40A PAK2
DLX2 NCMAP NRXN2 GALK2 COPZ1 LIMCH1 EDAR BRAF INPP5F ARRDC3 SRCIN1 IL10RB THPO HOXC13 APRG1 ZNF19 HS6ST3 GSDMC GYPE FXN QSOX2 VSIG10 CD93 CGREF1 FSD1L
VMA21 ZNF138 USP31 RGS20 BBS1 SUB1 IYD TGFBR2 UGT2B4 NAB1 REPS2 GTF2H5 MXRA7 SLC25A27 CDC50A ZDHHC22 PLEKHS1 IL22RA2 RASGRP3 IFT57 HNRNPA1 EFCAB14 FAM199X FOXF2 UBE4A
PIGK PTGER2 TNKS EFR3B CDK1 WNT9B RIOX2 ABCC12 SORD GHR JADE3 TSTD2 IL2RG GADL1 UQCRQ GSTM2 SERINC5 OSTM1 MAP3K13 MAP3K10 IFT70A PCDH7 IGF2BP1 MEAK7 CPS1
BMPR2 GGTLC2 GPR153 ALS2 DAZ3 TRDN CPEB4 CREBZF ETFRF1 INMT PCYT1B SSR1 MIR646HG LATS2 EDN3 FAM234B DNM3 FOXA3 POLE3 PDK2 CRTC3 ZNF41 TMEM121B MTOR RBMXL1
SEPTIN10 ELK1 ANGPT1 PCSK2 ZNF507 CEACAM7 GCFC2 TEX15 ARPP19 CFAP44 WASF1 ZMYND19 CC2D1B FOXN2 POLDIP3 PRTG ZNF75D RASSF6 CCSAP C10orf88 TMCO1 LINC02908 RIC1 ELP3 ADAM12
DIO2 ZDBF2 COG6 GTSF1 MBNL1 ADCYAP1R1 ANKRD6 DRAM1 PGCKA1 ATAD3C APOBEC4 FBXW2 CXCL9 TRIM37 LIMD2 CSN2 SEC22C TRAK1 UTP23 TGOLN2 ICMT GFPT1 KCNJ2 STEAP2 RAB28
UNC45A STC2 NOC3L CMTM4 THNSL1 TACC1 TBL1XR1 PALM2AKAP2 MBNL3 NUDT4 EIF5A2 SGIP1 RAD51D FBXL7 ANKS4B MAPRE1 IFIT5 TUT7 GATC MAP3K2 ARID1B ZFYVE26 CALCRL CLSTN1 RBM33
IGSF11 SDC3 RND3 RASA1 ZBTB41 PIK3CD USP8 SNX24 ZNF557 FLT1 SH3BGR NOVA1 ETV3L SMARCA5 KCNV2 PTGER3 ARNT NDFIP2 NEUROD1 GMIP ADGRA3 FUNDC1 SERTM1 SERINC2 RAB9B
CLMN SLC2A10 MAGI3 FRMD6 SLC6A7 CHMP1B CBL EDEM3 STRN PAH CCNG2 EIF2S2 GCNT2 AFAP1L1 PCSK1 CEP97 PTPN11 TAF4B TBC1D30 CTSS ANTXR1 SLBP NIPAL1 RNF213 SC5D
PGM2L1 ZNF286B RHPN2 SSX2IP CDC50B SHISA3 EEIG2 NPAS3 SLC19A1 HHIP HEMK1 LHFPL3 GPR155 TRIP10 MRO SEPTIN6 PDE4D VPS36 DISP2 ALDH1A3 CXCL11 PITPNC1 PPBP C1RL PTCH1
SYTL2 ARL5A ZDHHC17 PAIP2B TRIM36 TMX4 LARP1B TRIM2 ETV1 ZNF20 WDR20 NBPF4 TBC1D15 MTURN FYB1 BPNT2 GRIA4 ZNF518B ANKIB1 GPR26 CT62 KLHL8 ARHGEF6 NCOA1 POC1B-GALNT4
TMEM14A PCBP2 SPATA20 CDR2 TPCN1 MOB3B KIAA0319 TDRD6 TMPRSS4 KIAA1549 PELI2 PHTF2 AKAP11 CDC40 ITCH CYP51A1 SENP8 UBQLN1 SEMA5A GDI2 SORCS1 TMEM126B TMPRSS12 CREB5 HPCAL4
ZBTB10 METTL8 NXT2 GPR107 GSK3B MCL1 C22orf23 PBX3 RNF180 AHR HDIP1 RNF150 SLCO3A1 TCEAL6 CYLD AUTS2 FOXN3 LRRC58 PTPN21 ZNF510 ST8SIA3 ACER2 AK2 CCND2 TPP1
G2E3 ADAMTSL5 CDK7 LAP3 NHS MCMDC2 STAT6 TCF24 HNRNPU PABPC5 DCUN1D5 LAX1 ADAM10 GABRG1 SRL DSG4 SEC23IP CLDN16 DLD DMTN CCDC121 ABCD3 GSTM1 CEMIP2 CD84
ATOSA NR2C1 SLC16A14 ALDH1L2 SNAPC3 NCALD C1QTNF3 MMP10 TSEN54 HCCS PPP6C S1PR3 ZNF280D DIRC1 ZBTB2 YRDC GTF2F2 KIF5B GCNT1 ZNF333 CCR6 ITPR1 DAAM2 RNF135 CABP5
TWF1 P2RX2 SRGAP1 ZFP64 ZXDC RRP15 CNR1 LY6G6C SELENOI BTN3A1 CLUL1 AP5M1 FMNL3 SIN3A ZNF782 ZCCHC14 SH2D1A CSTF2T GEMIN2 TYW1 ZNF302 ZNF140 SOX11 SPATA18 CEP68
PTAFR ENAH RTN3 EPB41L5 DDX21 RALGAPA2 WWC2 ZNF548 MIA3 HNRNPR SLC35A1 ZC2HC1A UBE2G2 FHL2 PIGR HNRNPH1 ATAD1 CFAP91 MTHFS SLC34A2 SLC16A12 ZNF202 SMAD2 SIX4 ZNF555
RNF39 SH2D4A CPNE3 ATP8A2 ASH1L SCAI DEFB132 PLAA STXBP5 PEDS1-UBE2V1 GLO1 ATF2 TMEM117 HNRNPA1L2 PHKG2 CYP4F8 CTNNB1 HELZ PIP5K1C CCDC68 HNRNPA3 FUNDC2 E2F2 SMAP1 KLF8
PRKX DIPK1A ZNF441 TMF1 COL19A1 ELAVL1 LUZP6 PAQR5 BACE1 ZDHHC19 PPM1A GEN1 UNG UGT2B17 MRPL19 OTULIN HNMT FREM2 P2RY13 MTPAP KNG1 STK24 U2SURP ST20-MTHFS SETD7
SPRY3 PCGF5 CCNB1 C1QL3 DENND1B SPAG6 ATG12 DR1 ADAMTS5 NFAT5 TNFSF14 GPHRA FRG2C SNED1 ZBTB21 EYS MTHFD2 NWD2 RPP30 FAXC ZNF781 EWSR1 FGD1 BDH2 SYCP2
GOLGA6L1 MANEA LHFPL5 MOCS1 GOLGA7B KIF21A SAXO2 SETX CEP57 PHF13 NFIB PHC2 EPX LARP4 GGT1 MRPS25 RERE USP46 NUFIP1 ZNF397 NT5DC3 LACTB MTX3 AZI2 LCORL
STAU2 HAPLN1 GGTLC1 RAP2C HLA-DPB1 SLC1A2 KLF12 ITGAV ONECUT2 LRPPRC GALNT13 EXPH5 PARVA LUZP2 CYBRD1 PRRG4 KDM7A RPAP2 FAM168B GPR34 SOHLH2 RAD23B TTC22 ZNF697 CRHBP
PRORP CNOT6 RBM12B TIGAR UNC13A FZD3 MKLN1 C10orf90 ADI1 UBXN4 DDIT4 DSE RGS18 AKAP13 MEAF6 MPHOSPH8 ALX4 HLCS NUCKS1 UBE2V1 MYLK3 CXCL13 KLF4 CA8 CS
PARP9 YWHAZ POLR1D KCNH1 GLDN TESMIN EMCN CHML FRG2 CLCN6 IPO7 MMAA ZNF850 LRRIQ3 CSMD1 MAT2B KCNS1 KCTD11 DPP8 DNAJC2 UBASH3B SRI ECM2 ZNF322 SIRT3
TMEM156 SLC14A1 SGK2 KMT5B ELOVL4 RO60 MALL UTS2B MIS12 GLIPR1 NPR3 GFRAL RPS6KA6 QRFPR C5orf63 MCTP1 CNTLN COL4A5 MDM2 CAPRIN1 FAM81A SDHC GALC ABCA12 SCEL
BAZ2B STX7 RBM41 SMYD5 ABITRAM PPP1R12B UBE2K CCL28 ARX LMLN SRSF8 ZKSCAN8 ELMO2 MMP16 KCNA6 EDNRB MCOLN3 CLDN1 PLBD2 PELI1 TMC5 ANKRD33B MOXD1 PID1 CCDC170
UBE2Q2 TMEM232 RICTOR SNTB1 ZNF136 FGF14 RIMS3 RRP7A MRRF HGSNAT PXT1 TUBGCP3 LANCL3 CELF2 ZNF148 COMMD8 ATXN1 RALGAPB REEP1 NT5C2 ABCA5 MED22 ATP11B PIRT ITPRIPL2
PLEKHG4B CECR2 SEMA3D ABR PMEL COLEC10 ZNF264 POU2F1 PDE10A SLC39A9 RGS9BP PHACTR2 SYNJ2BP HACD4 PRKCI ZNRF2 PRKCB SMARCAD1 IPCEF1 SPATA6 C1orf116 CLEC4F THSD4 PHF6 LARP4B
USP28 HTR4 SLC25A53 ALDH5A1 MED29 TNFRSF10D CLEC2A XXYLT1 LMTK2 SLC4A10 PKIA SPRED1 PDLIM5 PSG2 PRTFDC1 NHERF4 CISD2 ASXL2 B3GALNT2 TMEFF2 ACER3 COX19 NEBL SS18 MAML1
KIAA1143 CCDC169-SOHLH2 RAB3IP DHFR RGS6 PAICS TMEM185B FYB2 ERCC6L2 ABI2 ZDHHC13 CDH6 C9orf78 APH1B MOBP FAT4 RBM17 ZMYM4 TRIM52 FUT9 TNNI1 RNF8 ATP2B4 SLAIN2 ITGA10
ADAMTS3 TMEM229B SUN2 SMCO3 INTU SHC4 UFD1 MANBA SYNPO2 ABL2 GPSM2 ASAP2 SEC31A ARTN FCRL4 ZNF215 VPS13C TTC39C NABP1 ZNF260 MATN3 RPL10 CENPN ADNP2 MYO5A
TMEM132B KPNA1 GSPT2 CCDC122 ZMAT3 FBXO45 CCNJ BCKDHA FAM120C IRF2 CD2AP CYP26B1 UGT2A3 CXCR2 COL6A6 HHAT ZMYND8 LPP UBTD2 IL18R1 TMEM123 FAM228A BZW1 UBFD1 SEPSECS
APBA3 RBM25 GABRA4 CYBB GHITM PKHD1 SLC6A2 EEA1 MBL2 HMGCR GEMIN8 RFT1 GNRHR FAM124A TSPYL1 SBK1 ANKRA2 MCM9 SPPL2B KCNE4 GNPTAB ERAP1 OXTR TMEM203 PIK3C2A
TRIOBP PRPS2 KLHL4 HMGB1 PARP1 CHMP3 FGB MFAP3 RIMKLA E2F1 CDK14 CCN4 PRMT6 B3GALNT1 VXN DSTYK PAQR8 KLF6 SLITRK3 CHM CENPU PLEKHA2 AP4E1 ZNF396 TGFA
SOCS3 N4BP2L2 GALNT1 IPO11 LMAN1 SDHD UACA PSMD5 AK4 BCO2 INSIG1 ATP2A2 CD109 GUCY1A1 FOXA1 SCO1 FAM117B PET100 TYW1B MBOAT1 RNF139 RSL1D1 KLHL31 ADPRM GLYATL3
C4orf46 SLC10A2 LBR SLC19A4P FGF2 BCL2 CPED1 ZNF384 LYRM2 ZIM3 LDAF1 LDAH GPR17 CYP19A1 ARHGEF38 GART MFAP4 FNDC9 ZNF614 RBMS2 SPNS2 ANAPC16 PRKCE RETREG3 NDUFA10
SUPT16H INO80D INAVA IKZF2 NFATC1 ZDHHC2 ZNF181 CRPPA EPM2A UBLCP1 SHISA2 ARFGEF2 RYR2 RRM2B HMGCLL1 SEPTIN2 L3MBTL4 GM2A NSD2 SETBP1 CALCR TMEM215 ATG2B TBR1 SYN2
AMD1 LILRB5 CDK6 MBD1 MYO7A HPSE AGAP1 ARL13B ALG10B NUAK2 POPDC1 STARD3NL ZNF37A TMEM184C SRGAP2 RNF38 KCNC4 RER1 POFUT3 GFRA1 HIC2 ANKRD26 CDC20B ILDR2 SLC5A12
DNAAF9 RCAN1 TMPO GPBP1 HCN4 ZWINT GINS3 HIP1 TRIM59 PBX1 RNF41 PRKACB KIF16B YAP1 DAZ1 RNF220 PAPPA CENPS RECQL5 CA10 RGS7BP TRIL FAM169A ASB7 DDX60
ZNF805 EXOSC3 AEBP2 SDHAF3 GJC1 DCC GPALPP1 TTLL6 DUOX2 DCTN4 SCAF11 DNMT3B MAN1C1 RHOQ LRCH2 JAKMIP3 GXYLT1 SAMHD1 SLC24A4 RANBP6 KIF1B SYT16 ZNF286A NIPAL3 DOK6
XCL1 ST3GAL1 SMCHD1 SLC35A5 H2AZ1 GK SUSD2 ZNF100 ATP6V0A1 FAM219B SLC12A2 CCDC125 MYT1L KIAA1217 PCLO PTGIS LHX5 CLIC6 KLHL24 DACH1 EMP1 UBIAD1 TVP23A RDH10 CDH19
GORAB KIF20A ZNF195 ZC3HAV1 GATA6 RNF32 TOR1B EREG SRF PTBP3 TYROBP CDV3 FFAR4 KCNAB1 NDST1 LGALSL ANKFY1 EDIL3 MGAT2 SP8 SLC30A10 GPHRB GBP4 FBXO21 DTNA
CLTC MALT1 NRXN1 STEEP1 GOLGA6L6 TPR SIKE1 ZXDB NNT SSBP1 NANP TBC1D9 TBX5 PGPEP1 ORC4 NFIA PLCB1 SUDS3 PTCHD4 DCAF7 TMUB2 IKZF3 CCDC43 PAX6 PEG3
RAB11A NRIP1 CCNL2 ABCA1 ITM2A SF3A3 RBM4 KIAA0825 SLC60A1 DBT ATG14 SCFD2 BCL2L11 ZNF485 GNAL UBL3 HYCC2 FBXL18 KCTD18 TIGIT FGL1 PCDH19 CES3 SUMO1 WNT16
XKRY EPHA3 RNF157 ENKUR CPEB3 TNPO1 JRKL LEPROTL1 TRAPPC2 ASPH C18orf63 ZNF680 MAPK13 FGF12 ARPIN UBR2 CENATAC TAPBP ROR2 ABLIM1 COG5 CEACAM1 CFAP20 RPRD1B BCL2L14
ADAM22 SAA2 NAIP GBA1 MCC SLC36A3 GRHL2 ZDHHC3 ZNF365 MBTPS2 KRTAP9-9 PPTC7 GALNT4 IP6K1 UBE3C ALB BRIP1 JAM3 LMX1B PPARA THRB TRPS1 LMBR1 N4BP2 ARHGAP32
CHIC1 MRPS27 ZNF18 ERG COX15 ATPAF1 LYST RAPH1 PLLP RCN2 CNIH1 LRRC8B TXNDC9 PMAIP1 EIF4G3 CUL3 RPH3A SLC1A4 CYB5B ANO3 TNFSF10 PPA1 MARK1 ZNF804A CTSO
MTMR4 TMCC1 OXSR1 RSPH4A ACAT2 ST7L ESYT1 FLRT2 DISC1 TMEM255A SCN3A C6orf62 EIF4E DNAJC16 ITIH6 ATP5PB RARB CALB1 RNF146 MAGEA5P TMEM200A PUS7L SLC39A3 POLH TOMM70
ZNF182 H2AC21 SIK2 STC1 ZSCAN12 SLCO2A1 GPRIN3 BTG1 ODAPH DDX5 ENTPD1 HOOK3 DDX10 GDPD4 SHROOM3 TIPRL TLE4 LCP1 TNFSF15 XKR5 FANCD2OS TRIM33 CHCHD3 STMP1 ZC3H14
CCSER1 EIF2AK1 CHMP5 FKTN BZW2 CEACAM8 CIBAR1 CAPN14 PLXNA2 LIN28B CADM2 VRK3 CMC1 SLC7A9 F2RL2 CLSPN SET TMOD3 SLC17A5 MLLT1 CELSR1 RHOU PREPL EARS2 PIP4K2A
MEF2A FUS DCP1B WDR17 ARPP21 BMF PRXL2C ZNF652 MSRB3 DPH6 IFFO2 AP1M1 MPC2 EZH1 TCHHL1 C18orf54 ZBTB47 CLLU1 CHL1 CDON ZNF248 DDHD1 PFKM VHL LGI2
RGS4 SCMH1 KLHL13 C1orf141 DGKE GIGYF1 CREG1 DLG2 FEM1C SF3B3 IGSF3 STXBP5L ATP6V1C1 FBXW11 CTLA4 ZNF84 KCNN3 TERF1 PRKAB2 CAST TOR1AIP2 SYS1 RPRD2 EHF EFHD1
MAN1A2 GABRB2 H2BC18 ZNF780B NOL9 ETNK1 HBS1L NKIRAS2 BEST1 SETD6 UPP2 FBXO28 IL10 NDP ST8SIA1 HSD17B4 PRSS35 RPF1 ESYT3 GORASP2 A1CF SYDE2 CCDC169 ZNF230 B4GALT5
PEX5L THEM4 MTPN SENP6 DELE1 C6orf132 EPS8 TSPOAP1 C8orf44-SGK3 GABRR1 WDR91 PDK3 APBB2 CAMKV GNPDA1 ZC3H11D SLC49A4 SUV39H2 STAT5B BLTP3A MYO3B ZNF287 IRF2BP2 TGM5 DDX19A
CWC15 MS4A7 IL33 GNB4 QKI AASDHPPT VAPA ALG13 QRSL1 FBXL2 RCHY1 TM9SF4 SNX18 NTRK2 MGAT4A SASS6 HS6ST1 BMPR1B FEM1A RAB27B PLCXD3 NIN TOM1L1 IFT52 TNRC6B
SRPRB ENPP6 PIAS3 HIBCH HEXA ECT2 RAB3B ZNF764 ZHX3 PTPRB SLC15A1 TRIM44 FAM185A LINC02693 SP1 MTDH SPMIP4 TLCD5 OPRK1 ITPR2 TMED7 ANKRD12 IKZF1 UGGT1 ARHGAP29
FTSJ3 GARNL3 KCNK10 CR2 GDA ZC3H12D UBR7 VPS41 DAZ4 KCNE1 BTNL9 TOM1L2
